Lymphoblastic lymphoma
Homo sapiens, Enrichr library Rare Diseases AutoRIF Gene Lists

Set type: genes associated with a disease
Resource: https://amp.pharm.mssm.edu/geneshot/

Genes (102):
- PBX1 (PBX homeobox 1)
- BCL2L11 (BCL2 like 11)
- FGFR1 (fibroblast growth factor receptor 1)
- CDKN2B (cyclin dependent kinase inhibitor 2B)
- CASP8 (caspase 8)
- POLE (DNA polymerase epsilon, catalytic subunit)
- EBF1 (EBF transcription factor 1)
- NODAL (nodal growth differentiation factor)
- CRLF2 (cytokine receptor like factor 2)
- CDKN2A (cyclin dependent kinase inhibitor 2A)
- SRC (SRC proto-oncogene, non-receptor tyrosine kinase)
- MYC (MYC proto-oncogene, bHLH transcription factor)
- CD4 (CD4 molecule)
- GAN (gigaxonin)
- HP (haptoglobin)
- CD28 (CD28 molecule)
- HLA-DRB1 (major histocompatibility complex, class II, DR beta 1)
- PAX5 (paired box 5)
- SYK (spleen associated tyrosine kinase)
- CXCL12 (C-X-C motif chemokine ligand 12)
- CASP3 (caspase 3)
- ETV6 (ETS variant transcription factor 6)
- CR1 (complement C3b/C4b receptor 1 (Knops blood group))
- CD2 (CD2 molecule)
- STAT3 (signal transducer and activator of transcription 3)
- PDGFRB (platelet derived growth factor receptor beta)
- HLA-A (major histocompatibility complex, class I, A)
- ERG (ETS transcription factor ERG)
- IL7R (interleukin 7 receptor)
- CXCR4 (C-X-C motif chemokine receptor 4)
- CRP (C-reactive protein)
- BTG1 (BTG anti-proliferation factor 1)
- PTPN11 (protein tyrosine phosphatase non-receptor type 11)
- TCF3 (transcription factor 3)
- CDKN1B (cyclin dependent kinase inhibitor 1B)
- TNF (tumor necrosis factor)
- MDM2 (MDM2 proto-oncogene)
- CEBPE (CCAAT enhancer binding protein epsilon)
- MCL1 (MCL1 apoptosis regulator, BCL2 family member)
- CD7 (CD7 molecule)
- TP53 (tumor protein p53)
- GATA3 (GATA binding protein 3)
- MTHFR (methylenetetrahydrofolate reductase)
- WT1 (WT1 transcription factor)
- JAK2 (Janus kinase 2)
- MSC (musculin)
- RB1 (RB transcriptional corepressor 1)
- P2RY8 (P2Y receptor family member 8)
- XIAP (X-linked inhibitor of apoptosis)
- KIT (KIT proto-oncogene, receptor tyrosine kinase)
- TG (thyroglobulin)
- NRAS (NRAS proto-oncogene, GTPase)
- JAK1 (Janus kinase 1)
- BAX (BCL2 associated X, apoptosis regulator)
- SCT (secretin)
- BCR (BCR activator of RhoGEF and GTPase)
- KRAS (KRas proto-oncogene, GTPase)
- CD22 (CD22 molecule)
- CD34 (CD34 molecule)
- CR2 (complement C3d receptor 2)
- BIRC5 (baculoviral IAP repeat containing 5)
- ABCB1 (ATP binding cassette subfamily B member 1)
- IKZF1 (IKAROS family zinc finger 1)
- CD99 (CD99 molecule (Xg blood group))
- TLX1 (T cell leukemia homeobox 1)
- REN (renin)
- KMT2A (lysine methyltransferase 2A)
- PTEN (phosphatase and tensin homolog)
- CCK (cholecystokinin)
- CD38 (CD38 molecule)
- CD1A (CD1a molecule)
- NOTCH1 (notch receptor 1)
- CD19 (CD19 molecule)
- BAD (BCL2 associated agonist of cell death)
- SLC19A1 (solute carrier family 19 member 1)
- BCL2 (BCL2 apoptosis regulator)
- FLT3 (fms related receptor tyrosine kinase 3)
- EFS (embryonal Fyn-associated substrate)
- TAL1 (TAL bHLH transcription factor 1, erythroid differentiation factor)
- ABL1 (ABL proto-oncogene 1, non-receptor tyrosine kinase)
- CD33 (CD33 molecule)
- BCL6 (BCL6 transcription repressor)
- MTOR (mechanistic target of rapamycin kinase)
- RUNX1 (RUNX family transcription factor 1)
- MPO (myeloperoxidase)
- STAM (signal transducing adaptor molecule)
- TPMT (thiopurine S-methyltransferase)
- HES1 (hes family bHLH transcription factor 1)
- CD5 (CD5 molecule)
- NRM (nurim)
- ARID5B (AT-rich interaction domain 5B)
- CREBBP (CREB binding lysine acetyltransferase)
- CARS1 (cysteinyl-tRNA synthetase 1)
- ITPA (inosine triphosphatase)
- MYB (MYB proto-oncogene, transcription factor)
- LMO2 (LIM domain only 2)
- AFF1 (ALF transcription elongation factor 1)
- JAK3 (Janus kinase 3)
- FBXW7 (F-box and WD repeat domain containing 7)
- FAS (Fas cell surface death receptor)
- CDKN1A (cyclin dependent kinase inhibitor 1A)
- CD79A (CD79a molecule)
